# Nfia (nuclear factor I/A) (part 3 of 4)

Organism: Mus musculus
Source: UniBind robust binding sites
Method: ChIP-seq peaks with a well-placed motif match, within 1000 bases of a transcription start site; from most of the collection's experiments

Genes with a site, most supported first, continued:
Haus2, Lrrc57, Ell3, Eif3j1, ENSMUSG00000104603, B2m, Trim69, Spata5l1, Secisbp2l, Gabpb1, ENSMUSG00000098024, Sppl2a, Ncaph, Kcnip3, Bub1, Tmem87b, Stk35, Vps16, Pced1a, Mrps26, 4930473A02Rik, Lzts3, Itpa, Spef1, Cdc25b,
ENSMUSG00000082044, Cds2, Tasp1, Macrod2, Kif16bos, Gm11687, Sec23b, Napb, Pygb, Abhd12, Map1lc3a, Gss, ENSMUSG00000085010, Spag4, Nfs1, Romo1, Rbl1, Ctnnbl1, Lbp, Ralgapb, Gm45447, Ift52, Oser1, ENSMUSG00000099632, Pkig,
Slpi, Tnnc2, Snx21, Gm11461, Cse1l, Gm14321, Adnp, Zbp1, Npepl1, Mrgbp, Fndc11, Helz2, Gmeb2, Rtel1, Gm17308, Il7, Gm16685, Tpd52, Pag1, Snx16, Lrrcc1, Armc1, Ect2, 1700125G22Rik, Mynn,
Mfn1, Fgf2, Afg2a, Nudt6, Intu, Platr4, D3Ertd751e, Sclt1, 4930577N17Rik, Rab33b, Gm38160, Supt20, Wwtr1, Rnf13, Tsc22d2, ENSMUSG00000103513, Shox2, Rsrc1, Ift80, Smc4, Trim59, Serpini1, Pdcd10, Plrg1, Mettl25b,
Isg20l2, Nes, Glmp, Ssr2, Rusc1, Hcn3, Gm55835, Atp8b2, Ilf2, S100a4, Prr9, S100a11, Rorc, Selenbp1, Pip5k1a, Tnfaip8l2, Aph1a, Rbm8a, 6330549D23Rik, Bcl9, ENSMUSG00000105245, Pde4dip, Wars2, Tbx15, Ptgfrn,
Mab21l3, Slc22a15, Vangl1, ENSMUSG00000089916, Dennd2c, Lrig2, ENSMUSG00000105659, Gm29572, St7l, Capza1, Ddx20, Rap1a, Lrif1, Taf13, S1pr1, Gm9889, Dbt, Slc72a1, ENSMUSG00000106125, Slc35a3, Ptbp2, ENSMUSG00000106455, Abcd3, Gclm, Pde5a,
Mettl14, Camk2d, Larp7, Zgrf1, Pitx2, Enpep, Ppa2, Gm43254, Mir1895, ENSMUSG00000097911, Ube2d3, 4930539J05Rik, Ppp3ca, Ddit4l, H2az1, ENSMUSG00000105676, Rap1gds1, Pdlim5, Gbp3, Gtf2b, Znhit6, Ccn1, ENSMUSG00000097183, Bcl10, Rpf1,
ENSMUSG00000048652, Ttll7, Gm43573, Nexn, Plekhf2, Triqk, Nbn, Ccnc, Fbxl4, Manea, Cnr1, Dnaja1, Mir207, Nfx1, Nol6, Ubap2, Galt, ENSMUSG00000096974, Ca9, ENSMUSG00000092675, Reck, Rnf38, Zbtb5, Exosc3, Gm829,
Anp32b, Nans, Alg2, Sec61b, ENSMUSG00000098999, Erp44, Invs, Zfp189, Mrpl50, Tmem38b, ENSMUSG00000073846, Lpar1, Alad, Rgs3, Mir455, Orm3, Atp6v1g1, Gm11216, Kdm4c, ENSMUSG00000085482, Lurap1l, Psip1, Ccdc171, Adamtsl1, Gm13283,
Gm12610, Mysm1, ENSMUSG00000086251, ENSMUSG00000085835, Usp1, Dnai4, Prkaa2, Gm12731, Usp24, Acot11, Gm12746, Yipf1, Cpt2, Tut4, Kti12, Nrdc, Calr4, Cdkn2c, Stil, Mast2, Akr1a1, Tesk2, Hpdl, Eif2b3, Rps8,
Gm26330, Snord55, Eri3, Artn, Ebna1bp2, Cfap57, Ppcs, Zmynd12, Bmp8a, Macf1, Rragc, Gm12905, Utp11, 1110065P20Rik, Clspn, Sfpq, Nhsl3, ENSMUSG00000087575, Ccdc28b, Kpna6, Khdrbs1, Pum1, Mecr, Epb41, Gmeb1,
Ppp1r8, Stx12, Gm13033, Ahdc1, Wasf2, Tent5b, Nudc, Ldlrap1, Pnrc2, Fuca1, Eloa, E2f2, Kdm1a, ENSMUSG00000101493, Ece1, Pink1, ENSMUSG00000098364, Micos10, Aldh4a1, Arhgef10l, ENSMUSG00000086159, Sdhb, Vps13d, 2510039O18Rik, Agtrap,
Fbxo44, Fbxo2, Clstn1, Pik3cd, Tmem201, ENSMUSG00000064798, ENSMUSG00000106221, Gpr157, ENSMUSG00000082140, Errfi1, 1700045H11Rik, Per3, Camta1, Dnajc11, Espn, Wrap73, Plch2, Nadk, Gm16008, Agrn, AW011738, ENSMUSG00000106658, Pex1, Rbm48, Steap4,
ENSMUSG00000105068, Sema3d, Sema3c, Phtf2, Tmem60, Gsap, Armc10, Fbxl13, ENSMUSG00000086769, Nub1, Prkag2os2, 2900005J15Rik, 1700096K18Rik, Paxip1, Rbm33, Abhd1, Eif2b4, Snx17, Ppm1g, Gm43851, Letm1, Mxd4, Rnf4, Sh3bp2, Wdr1,
Bod1l, Gm42552, Adgra3, Gm42460, Dhx15, 9230114K14Rik, Pi4k2b, ENSMUSG00000077696, Rbpj, Pcdh7, 4932441J04Rik, Nsun7, Slc30a9, Ociad1, Snora26, Dancr, Gm43416, Gm42803, Ppat, Paics, Polr2b, Noa1, Gm34728, Utp3, Rufy3,
Cox18, Scarb2, Stbd1, Cnot6l, ENSMUSG00000045238, Ptpn13, Dmp1, Gm43302, Gbp6, Lrrc8c, Lrrc8d, Dipk1a, Mtf2, Ccdc18, Tmed5, Gm35315, Gm43676, Crybb1, Tpst2, Lhfpl7, Wscd2, Coro1c, Gm42797, ENSMUSG00000086849, Pxn,
Hspb8, Taok3, Fbxw8, Tbx3, Slc8b1, Acad10, Brap, Atxn2, Pheta1, ENSMUSG00000104719, Ift81, P2rx7, Camkk2, Gm43684, Kdm2b, Zcchc8, Atp6v0a2, Gm10382, Ran, Mmp17, Gusb, Tpst1, Baz1b, ENSMUSG00000106913, Rasa4,
Prkrip1, Srrt, Pop7, 9130604C24Rik, Gnb2, ENSMUSG00000106435, Zscan21, Cops6, Fam20c, ENSMUSG00000086873, Micall2, Mafk, Snx8, Eif3b, Grifin, Ttyh3, Gna12, Fbxl18, Zfp316, Usp42, Bri3, Trrap, Smurf1, Arpc1a, Arpc1b,
Pdap1, Bud31, Rnf6, Gm15739, Polr1d, Pomp, Medag, Sdhaf3, Gm26774, Rpa3, Umad1, Gm45062, Ica1, Thsd7a, Tmem168, Fam3c, Pot1a, Prrt4, Irf5, Rncr4, Gm43800, Mkln1, Mkln1os, Plxna4, Akr1b8,
Nup205, Fam180a, Ift56, Ndufb2, Gm16272, Ephb6, Tcaf1, Arhgef5, Gm44731, Cul1, ENSMUSG00000052241, Zfp282, Zfp212, Tmem176a, Tmem176b, Malsu1, Ccdc126, Gsdme, Cycs, 5430402O13Rik, Hoxa3, Gm28308, Tril, Gm16499, Mturn,
Gm28402, Aqp1, Ghrhr, Pyurf, Lancl2, Abcg2, Ccser1, ENSMUSG00000097924, Serbp1, Thnsl2, Rnf103, Kdm3a, Immt, Gm44771, Capg, Gm26640, Gcfc2, Rtkn, Stambp, Tex261, Cct7, Pradc1, Gm44089, Pcyox1, Gm44418,
Prokr1, Cnbp, ENSMUSG00000107798, Rpn1, Chchd6, Vmn1r40, Vmn1r49, Slc41a3, Iqsec1, ENSMUSG00000108574, Gm43953, Pdzrn3, Setd5, Gt(ROSA)26Sor, Gm43928, Irak2, Raf1, ENSMUSG00000107994, H1f8, Csgalnact2, Zfp248, Mlf2, Cops7a, ENSMUSG00000065765, Tapbpl,
Tnfrsf1a, ENSMUSG00000101191, Tspan11, ENSMUSG00000056771, Gm19065, Tulp3, Gm26770, Foxm1, Rhno1, Fkbp4, Gm10069, Smim10l1, Gm17088, Mgp, Dera, Etnk1, Gm43909, Sspn, Dennd5b, Myadm, Tsen34, Mboat7, Ttyh1, Leng8, D030047H15Rik,
Ssc5d, Zfp580, Zik1, Zfp606, ENSMUSG00000109830, Napa, Slc1a5, Gng8, ENSMUSG00000108671, Irf2bp1, Opa3, ENSMUSG00000089636, Ppp1r13l, Polr1g, Lncob1, Gm16184, Pvr, ENSMUSG00000090075, Hnrnpul1, Egln2, Coq8b, ENSMUSG00000084974, Map3k10, Zfp607b, Timm50,
Zfp36, Fbxo27, Ggn, Yif1b, ENSMUSG00000100111, Zfp30, Zfp74, ENSMUSG00000063623, Zfp146, Gm5113, Gm10640, Gramd1a, Lsm14a, ENSMUSG00000108732, Cebpa, Gm45091, ENSMUSG00000108575, Nudt19, ENSMUSG00000097509, Zfp507, E130304I02Rik, Gm30684, Gm44573, 2610021A01Rik, Zfp788,
Zfp719, Gm18256, Rras, Plekha4, Ppp1r15a, Sphk2, Rpl18, Cyth2, Gm45444, Saal1, Gtf2h1, Hps5, Zdhhc13, ENSMUSG00000108950, Ube3a, Nsmce3, Tars3, Mef2a, ENSMUSG00000109329, Mrps11, Mrpl46, Arpin, Gm44951, Man2a2, Furin,
Gm44851, 2900076A07Rik, 3110040N11Rik, Gm45845, Gm45016, Efl1, Saxo2, Tmc3, Fzd4, Crebzf, Capn5, Dgat2, Gm15635, Neu3, Pold3, Rab6a, Mrpl48, Plekhb1, ENSMUSG00000109171, ENSMUSG00000110195, Anapc15, Numa1, Trim6, Smpd1, Tpp1,
Dennd2b, Akip1, Gm23100, Sbf2, ENSMUSG00000106046, Copb1, Insc, Snord14a, Rps13, Gm44777, Itpripl2, Knop1, Iqck, Mettl9, ENSMUSG00000053358, Tnrc6a, Il4ra, Sbk1, Nupr1, Aldoa, Tmem219, Pagr1a, Gm45110, Orai3, Zfp668,
Inpp5f, Ate1, Nsmce4a, Htra1, Cdcp3, Cpxm2, Gm15677, Oat, Zranb1, ENSMUSG00000109598, Ebf3, 9430038I01Rik, Ppp2r2d, Mapk1ip1, Echs1, Bet1l, Ric8a, Rassf7, Tspan4, Tollip, Syt8, Osbpl5, Ppfia1, Gm44929, LTO1,
Bc1, Pnpla6, Timm44, Ccl25, Elavl1, Gm7461, Gm6410, ENSMUSG00000108941, Abhd13, Lig4, Mcf2l, Lamp1, Adprhl1, Slc9d1, Dcun1d2, ENSMUSG00000107742, Fbxo25, Plat, Gins4, Tcim, Adam9, Tm2d2, Letm2, ENSMUSG00000043794, Pomk,
Rnf170, Hook3, Gm45692, Thap1, ENSMUSG00000109603, Gsr, Rbpms, Leprotl1, Ppp1r3b, Gm45469, Gm38414, Dlc1, Vps37a, Cnot7, Fat1, ENSMUSG00000110409, Irf2, Gm16675, Rwdd4a, Trappc11, Cdkn2aip, Hmgb2, Nek1, Naf1, Csgalnact1,
Lzts1, Zfp930, Tmem161a, Kxd1, Isyna1, Ssbp4, Gm45546, Rpl18a, Babam1, Ushbp1, Gtpbp3, Zfp961, Cherp, Hmox1, Nr3c2, Rbmxl1, Smarca5, Ndufb7, Ddx39a, Asf1b, Gm10644, Prkaca, Gm37352, Zswim4, Calr,
ENSMUSG00000087685, Fbxw9, A230103J11Rik, ENSMUSG00000110386, Mylk3, Lonp2, Zfp423, Cnep1r1, Rbl2, Irx3, ENSMUSG00000046413, Polr2c, Cnot1, 4930513N10Rik, Slc38a7, Nae1, Ca7, Plekhg4, Hsd11b2, Tsnaxip1, Ranbp10, Tango6, Ddx19a, Ddx19b, Pdpr,
Gabarapl2, Cdyl2, Dnaaf1, Hsdl1, Gse1, 1700016A09Rik, Mir7687, Gm26537, Fbxo31, Zcchc14, Nup133, Gm45890, Taf5l, Cog2, Gm45856, Gm26759, Irf2bp2, Zfp1006, Casp12, Tmem123, Yap1, Gm45494, Bkgd, Zfp426, Ppan,
Tyk2, Ilf3, Carm1, Smarca4, Dock6, Zfp653, Gm16845, Gm49318, Anln, Septin7, Acad8, Thyn1, Gm18820, Gm27240, Tirap, Hyls1, Pate2, Stt3a, Gm26787, Ei24, Clmp, Ubash3b, Mir100hg, Mir125b-1, Gm28119,
4930546K05Rik, Tbcel, H2ax, ENSMUSG00000105072, Gm48853, Atp5mg, ENSMUSG00000111082, Cep164, Zbtb16, Zw10, ENSMUSG00000105991, Dlat, Cryab, Hspb2, Fdx1, Poglut3, Tnfaip8l3, Ptpn9, Nptn, Lrrc49, Gm36033, Oaz2, Snx1, Rab8b, Lactb,
Mindy2, Prtg, Gm5366, ENSMUSG00000065037, C920006O11Rik, Gm47430, Slc17a5, ENSMUSG00000111336, ENSMUSG00000111492, Col12a1, Hmgn3, Gm29054, Sh3bgrl2, Bckdhb, Gm36278, Gm28231, Snhg5, Plscr2, Plscr4, Plod2, B430319G15Rik, Dipk2a, Gm29395, Chst2, Gm37805,
Pcolce2, Gm16127, ENSMUSG00000100825, Atr, 1700065D16Rik, Zbtb38, Copb2, ENSMUSG00000051074, Faim, Nck1, Gm36957, Amotl2, Srprb, Twf2, Poc1a, Naa80, Slc38a3, Rbm6, Ip6k1, 4930535L15Rik, Nicn1, Rhoa, Tcta, Klhdc8b, Qrich1,
Ndufaf3, ENSMUSG00000092915, ENSMUSG00000103103, Mir191, Wdr6, Map4, Smarcc1, Cspg5, Mir6236, Gm42638, 4930520O04Rik, Crtap, Osbpl10, Stt3b, Gm31410, Oxsr1, Exog, 4930516B21Rik, Slc25a38, ENSMUSG00000110730, Sec22c, Clec3b, Fyco1, ENSMUSG00000110834, 2010315B03Rik,
Ppp2r3d, Suv39h1, Gm6787, Wdr13, Ebp, 1810030O07Rik, 5730405O15Rik, Usp9x, Maoa, Chst7, Rp2, Cdk16, Timp1, Akap17b, C1galt1c1, Zdhhc9, Bcorl1, Slc25a14, Gpc4, Hprt1, Rtl8a, Tmem185a, Mtm1, Mtmr1, Gabre,
Haus7, Mecp2, F8, Fundc2, Cmc4, Mtcp1, Brcc3, Tab3, Pola1, Pdk3, Spin4, Snx12, Zmym3, ENSMUSG00000098262, Pgk1, Hmgn5, Fam199x, Rnf128, Ripply1, Tsc22d3, Psmd10, Atg4a, Amot, Tsr2, Phf8,
Txlng, Ctps2, Siah1b, Tceanc, Msl3, Tcea1, Gm29520, Gm15818, ENSMUSG00000098163, Gm29663, Sulf1, Ly96, Mir206, Lincmd1, Mcm3, 6720483E21Rik, B3gat2, Adgrb3, Gm9884, Prim2, 1700001G17Rik, Bag2, Gm28416, Plekhb2, Gm28415,
ENSMUSG00000102202, ENSMUSG00000087589, Fam178b, Cracdl, Rev1, ENSMUSG00000091937, 1700066B17Rik, ENSMUSG00000041878, Fhl2, Uxs1, Gm8307, Slc39a10, Nabp1, Mfsd6, Hibch, Stk17b, Hspd1, Hspe1, Mob4, Satb2, 1700066M21Rik, 4930558J18Rik, Kctd18, Sgo2a, Aox3,
Bzw1, Gm20257, Casp8, Stradb, Trak2, Tmem237, ENSMUSG00000097573, ENSMUSG00000089276, Nbeal1, ENSMUSG00000100811, Fastkd2, Mdh1b, Gm37930, ENSMUSG00000093843, Xrcc5, Rufy4, Aamp, Cnot9, Usp37, Prkag3, Cnppd1, Retreg2, Glb1l, Stk16, ENSMUSG00000099204,
Gm50472, Gm28294, Gm28387, Sgpp2, Mogat1, Acsl3, Utp14b, Gm29187, Gm19027, 2310015K22Rik, Agfg1, ENSMUSG00000093782, Gm18304, Dner, Mir5126, Mir8096, A630001G21Rik, Eif4e2, Ngef, Mlph, Rab17, Ube2f, ENSMUSG00000100253, Hes6, Gm19085,
Asb1, Twist2, Cops9, Bok, Gm37779, Tmem185b, Epb41l5, Insig2, Gm37174, ENSMUSG00000101791, Mgat5, Dyrk3, Rassf5, Rab29, Slc45a3, Gm29103, Klhdc8a, Ppp1r15b, Gm26616, Etnk2, Sox13, Zbed6, Zc3h11a, Prelp, Btg2,
Gm28277, Gm37759, Kif21b, Gm15850, ENSMUSG00000103953, ENSMUSG00000102277, Nek7, ENSMUSG00000085361, 4933436E23Rik, Gm9687, Ptgs2os2, ENSMUSG00000096851, Swt1, Trmt1l, Niban1, Tsen15, Colgalt2, Nmnat2, Lamc1, Glul, Teddm2, Mir8114, Soat1, Abl2, 4930523C07Rik,
ENSMUSG00000104111, Mrps14, Cacybp, 4933417C20Rik, Rabgap1l, Prdx6, Suco, Dnm3, ENSMUSG00000066752, Mettl18, Firrm, Atp1b1, Tiprl, Gpr161, Pou2f1, Gm26665, Gm37982, Uck2, ENSMUSG00000102909, Mgst3, Pbx1, Nuf2, Ddr2, Fcgr4, Mpz,
Sdhc, Ufc1, Pfdn2, Nit1, Vangl2, Atp1a2, Vsig8, Ifi207, Akt3, Gm37280, Cox20, ENSMUSG00000086350, Tfb2m, Cnst, Lin9, Acbd3, Srp9, ENSMUSG00000102234, Disp1, ENSMUSG00000103451, Mark1, Rab3gap2, Gm38268, Gm37491, Tgfb2,
Gm29491, Ptpn14, Rps6kc1, ENSMUSG00000097845, Lpgat1, Rcor3, Gm15867, Gm38118, Gm37783, Cd34, Zbtb2, Lrp11, Pcmt1, Nup43, Ust, Gm48728, ENSMUSG00000112146, Adgb, Fbxo30, ENSMUSG00000097007, B230208H11Rik, Hivep2, Gm24343, Gm48844, Ect2l,
Gm48546, Map3k5, Mtfr2, Pde7b, Gm29323, Sgk1, Ccn2, ENSMUSG00000087400, Epb41l2, Ptprk, Gm48215, Zup1, Frk, ENSMUSG00000046463, Fyn, Rev3l, Traf3ip2os1, Mfsd4b3-ps, Slc60a2a, Cdc40, Zbtb24, Cep57l1, Ostm1, ENSMUSG00000111171, ENSMUSG00000111368,
Qrsl1, Rtn4ip1, Crybg1, ENSMUSG00000075162, Gm47580, Msl3l2, Hsf2, 4930467K11Rik, Slc29a3, ENSMUSG00000112592, Adamts14, Pald1, Sar1a, ENSMUSG00000112581, Tysnd1, Tspan15, Kifbp, ENSMUSG00000105203, Rufy2, Atoh7, Herc4, ENSMUSG00000045391, Nrbf2, 4930543I11Rik, Ank3,
Gm18636, Mrln, Fam13c, Bicc1, Ube2d1, Upb1, Gm48148, Lrrc75b, Gm26402, Gstt3, Gm20441, Mif, Dip2a, Col18a1, Sumo3, Krtap10-33, Krtap10-30, Krtap10-25, Mir6907, ENSMUSG00000112021, Plpp2, Madcam1, Cdc34, Abca7, Gpx4,
Stk11, Gm15122, 2310011J03Rik, Btbd2, Lsm7, Gadd45b, Gng7, Cactin, ENSMUSG00000112110, Tdg, 1700028I16Rik, Gm40723, Washc4, Cry1, Pwp1, Ascl4, Igf1, ENSMUSG00000112222, Washc3, Gnptab, Slc17a8, Scyl2, 1500026H17Rik, Anks1b, Tmpo,
Gm31592, Lta4h, Metap2, Gm4792, Gm48882, Cradd, Mrpl42, Gm8613, Poc1b, Galnt4, Gm48768, Dusp6, Tmtc2, Gm15663, Acss3, Gm29674, ENSMUSG00000112430, Trhde, ENSMUSG00000084865, Tph2, Tmem19, Thap2, Zfc3h1, Cand1, Gns,
Tbk1, Mirlet7i, ENSMUSG00000112237, Usp15, ENSMUSG00000099088, Gm4129, Lrig3, Ctdsp2, Cdk4, Os9, Dtx3, F420014N23Rik, Dctn2, Ddit3, ENSMUSG00000092384, LOC139637967, Prim1, Rbms2, Il23a, Smarcc2, Mir8105, Mir6917, Erbb3, Gm31793, ENSMUSG00000087111,
Pik3ip1, Gm12592, Gm11951, Osbp2, Pes1, Gal3st1, Mtfp1, Rnf215, Mtmr3, Nefh, Gm24958, ENSMUSG00000104880, Gas2l1, Urgcp, Ube2d-ps, Nudcd3, A730071L15Rik, H2az2, ENSMUSG00000086839, Purb, Egfr, Etaa1, ENSMUSG00000086468, Gm12022, Meis1,
Aftph, Lgalsl, Peli1, Gm12043, Gm12045, ENSMUSG00000093168, ENSMUSG00000082576, Ahsa2, 1700030C12Rik, Gm47279, Fancl, Pnpt1, Ppp4r3b, ENSMUSG00000086725, Sptbn1, ENSMUSG00000083990, Bod1, Gm12111, Fgf18, Gm12135, Nudcd2, Hmmr, C1qtnf2, Gfpt2, Zfp354a,
Gm12201, Ube2b, Gm12204, Kif3a, A430108G06Rik, ENSMUSG00000082380, Slc22a21, Acsl6, Rapgef6, Tnip1, Anxa6, Slc36a1, Gm24253, ENSMUSG00000084169, Sap30l, 2010001A14Rik, Gm12249, Irgm2, Gm5038, Lypd8, Gjc2, Arf1, Mprip, Nt5m, Med9,
Med9os, Rasd1, Tom1l2, Drc3, ENSMUSG00000083412, Top3a, Smcr8, Tmem11, Map2k3, Usp22, Gm45605, ENSMUSG00000082032, ENSMUSG00000081340, Cenpv, Hs3st3b1, Elac2, Myocd, Glp2r, Mir6406, Ntn1, Rangrf, Aurkb, Tmem107, Per1, Rnf227,
Senp3, Tnfsf13os, Spem2, Kctd11, 2810408A11Rik, Neurl4, Ybx2, Phf23, Dlg4, Mink1, Kif1c, Inca1, C1qbp, Slc13a5, ENSMUSG00000086951, Ube2g1, Ankfy1, Or1e22, Pafah1b1, Mettl16, Wdr81, Mir3971, Vps53, Dbil5, Gemin4,
Trp53i13, Taok1, Dhrs13, Dhrs13os, Rpl23a, ENSMUSG00000065676, Gm11195, Sarm1, Nos2, Ksr1, Rab11fip4os2, Mir193a, Crlf3, Zfp207, Tmem98, Asic2, Lig3, Gm11423, Heatr6, Ddx52, Myo19, Pigw, Ppm1d, Dhx40, Trim37,
Gm11491, Ppm1e, Mks1, Srsf1, Gm11508, Gm15892, Vezf1, Gm11496, Pctp, Tmem100, Utp18, Mbtd1, Ankrd40cl, Luc7l3, Acsf2, Col1a1, H1f9, Dlx3, Dlx4os, Fam117a, Gm11521, Nxph3, Zfp652, Zfp652os, Gm11534,
ENSMUSG00000078706, Pnpo, Npepps, Gm11592, Psmb3, Pip4k2b, Mir8102, Snora21, Rpl23, Fbxl20, Med1, Ppp1r1b, Stard3, 1700003D09Rik, Mien1, Lrrc3c, Nr1d1, Krt10, Gm11940, Krtap1-5, Gm11553, Krtap29-1, Krt16, ENSMUSG00000086163, ENSMUSG00000087265,
Klhl10, Nt5c3b, Odad4, Ghdc, Coasy, Plekhh3, Ramp2, Aoc3, Dusp3, Mpp3, Lsm12, Atxn7l3, Ubtf, Kif18b, Plcd3, Acbd4, Cdc27, Myl4, Gm11661, Itgb3, Ddx42, Ccdc47, Ftsj3, Psmc5, Prr29,
Ern1, Pitpnc1, Cep112, Rgs9, Abca9, ENSMUSG00000087259, Cog1, Cdc42ep4, 1700092K14Rik, Otop3, Cdr2l, Mir3968, Gga3, Mrps7, Caskin2, Wbp2, Sphk1, Rhbdf2, Prcd, Snhg16, Mxra7, Gm34418, Birc5, Cant1, Cbx8,
Gm11752, Rptor, Cep131, Tepsin, Ndufaf8, Reno1, Oxld1, Ccdc137, Mrpl12, Mcrip1, Ccdc57, Gm48512, Dtnb, Efr3b, Dnajc27, Ubxn2a, Atad2b, 2810032G03Rik, 5033421B08Rik, Ttc32, Gm48774, Ntsr2, Pdia6, Nol10, ENSMUSG00000114024,
Gm49697, Gm19196, Rrm2, Rsad2, Sox11, Lamb1, 5430401H09Rik, Gm47948, ENSMUSG00000079143, Twist1, ENSMUSG00000089043, ENSMUSG00000114166, Lrrn3, Pnpla8, Gm47096, Prkd1, Hectd1, Mettl28, Srp54a, Ppp2r3c, Prorp, Ralgapa1, ENSMUSG00000046747, ENSMUSG00000092949, Slc25a21,
Clec14a, Mia2, Fbxo33, Gm527, Mis18bp1, Klhdc2, Frmd6, ENSMUSG00000113900, Arid4a, 3110056K07Rik, Gm47556, Daam1, Gpr135, Mnat1, Trmt5, Slc38a6, Gm33929, Snapc1, Esr2, Mthfd1, Gm47525, Zbtb1, Zbtb25, Vti1b, Rdh12,
Gm47767, Gm47766, Dcaf5, Slc8a3, Map3k9, ENSMUSG00000113303, Dcaf4, Zfp410, Gm47484, Entpd5, Bbof1, Isca2, Npc2, Ltbp2, Zc2hc1c, Fos, Jdp2, Gm47863, Gm6566, Eif1ad14, Gtf2a1, ENSMUSG00000064412, Flrt2, Eml5, 3300002A11Rik,
Calm1, Golga5, Otub2, Ifi27, Serpina3n, Dicer1, Bdkrb1, Evl, Gm16596, Wdr20, Zfp839, Gm48630, Rcor1, Tnfaip2, Inf2, Cep170b, Cdca4, ENSMUSG00000097476, Gm25622, ENSMUSG00000106420, ENSMUSG00000093765, Dync2i1, ENSMUSG00000088475, Net1, Akr1c20,
Chrm3, Mtr, Gpr137b-ps, Gng4, Ggps1, Arid4b, Gli3, ENSMUSG00000097806, Cdk13, Epdr1, Sfrp4, Elmo1, Trim27, Zscan12, ENSMUSG00000105238, H4c11, Zfp184, Gm11280, ENSMUSG00000104750, H2bc6, ENSMUSG00000080741, H4c3, H4c1, H3c1, Gm11352,
Serpinb9, Serpinb1b, Gm47065, Gm47152, Gm47151, Prpf4b, ENSMUSG00000113170, Gm29458, ENSMUSG00000100022, Rreb1, Ssr1, Riok1, Cage1, Gm47994, Gm47061, Gcnt2, ENSMUSG00000114662, Pak1ip1, A730081D07Rik, Nedd9, Gm26877, Gm48571, Gm10790, ENSMUSG00000100071, Tbc1d7,
Nol7, Mcur1, Gm47781, Mylip, ENSMUSG00000089211, Nhlrc1, Rnf144b, Fgd3, Ippk, Ogn, Cenpp, Nol8, Gm17611, Fbxw17, Shc3, Secisbp2, ENSMUSG00000113399, Auh, ENSMUSG00000063166, Gm48623, Cltb, Tspan17, Zfp346, Txndc15, Macroh2a1,
ENSMUSG00000098328, Gkap1, ENSMUSG00000021557, ENSMUSG00000114526, Gm3325, Gm5141, ENSMUSG00000113257, Gm47585, Ptdss1, Mterf3, Gm28557, Zfp457, Zfp874b, Zfp85, Zfp493, Ice1, Irx2, ENSMUSG00000093587, Clptm1l, Cep72, Lrrc14b, Gm8227, Zfp72, ENSMUSG00000112964, Zfp825,
Gm49763, Cast, Ell2, ENSMUSG00000114125, Mctp1, ENSMUSG00000114836, Lysmd3, Rasa1, Acot12, 4833422C13Rik, Bhmt, Gm47216, Ap3b1, Gm9776, Aggf1, F2rl1, Gm8712, Gm48609, Gm41030, Arhgef28, Btf3, Gm9828, Gm29501, ENSMUSG00000114282, Serf1,
ENSMUSG00000097022, Cenph, Gm2534, Gm47533, Erbin, Gm47851, Rnf180, Gpbp1, Gm48876, Mir449c, Cdc20b, 4930544M13Rik, 4930467J12Rik, Mocs2, Pelo, Gm10734, Parp8, Gm18945, Emb, Gm17509, Zbtb35, Tcstv6a, ENSMUSG00000072723, Gm26661, Rpp14,
Kctd6, Gm41096, Psmd6, Gm48857, Il3ra, Gm48860, Gm48163, Ube2e2, ENSMUSG00000114548, Nid2, Rtraf, Gng2, Kcnk5, Kcnk16, Dnajc9, Ppp3cb, 1810062O18Rik, Usp54, ENSMUSG00000099966, Sec24c, Samd8, ENSMUSG00000098542, Gm52992, Polr3a, Gm26660,
Mir3075, 4933413J09Rik, Appl1, Arhgef3, Sfmbt1, Nek4, Nt5dc2, Mettl6, ENSMUSG00000057606, ENSMUSG00000115120, Timm23, Parg, Syt15, Fam25a, Gm49034, Gm17153, Gm49123, Gm49124, Ddhd1, Mir5131, Gm15222, Gm48912, Gch1, Ktn1, 4930572G02Rik,
Tep1, Gm26782, Ang2, Gm49256, Hnrnpc, Chd8, Gm43766, Traj33, Traj32, Traj5, Oxa1l, ENSMUSG00000115270, Prmt5, Ajuba, 1700123O20Rik, Bcl2l2, Gm20521, Zfhx2, Gm49021, Dhrs4, Dcaf11, ENSMUSG00000053588, Emc9, Ipo4, Gja3,
Ska3, Mrpl57, Cdadc1, Sgcg, ENSMUSG00000098626, ENSMUSG00000097997, Rnaseh2b, Msra, Hmbox1, Ints9, Fzd3, Esco2, Ccdc25, Clu, Ephx2, Chrna2, Mir6950, R3hcc1, Ccar2, Gm4240, Polr3d, Mir320, ENSMUSG00000115085, Rb1, Itm2b,
Gm9212, Zc3h13, Slc25a30, Gtf2f2, Gpalpp1, Nufip1, ENSMUSG00000115092, Fam216b, Tnfsf11, Dgkh, ENSMUSG00000115637, Wbp4, Elf1, ENSMUSG00000053821, ENSMUSG00000115762, Gpc6, Gpr180, Dzip1, Stk24, Dock9, Gm5089, Zic5, Zic2, 2610035F20Rik, Ccdc152,
ENSMUSG00000114998, Gm20957, Dab2, Lifr, Gdnf, Wdr70, Gm29742, Sub1, ENSMUSG00000115441, Cdh18, Basp1, Gm49091, Rpl30, ENSMUSG00000115685, Stk3, Vps13b, ENSMUSG00000115040, Polr2k, Ankrd46, ENSMUSG00000115834, Gm35019, Rrm2b, ENSMUSG00000115249, Ubr5, Gm49312,
Gm49313, Cthrc1, Slc25a32, Dcaf13, Dcstamp, Gm49439, Angpt1, ENSMUSG00000097805, Sybu, Trps1, Mir1907, Eif3h, Med30, ENSMUSG00000115761, Ccn3, Gm26684, Has2os, Fam91a1, Mtss1, Gm7691, Gm36617, Trib1, Gm19510, Efr3a, Phf20l1,
Mir151, 4933427E11Rik, Jrk, Ly6e, ENSMUSG00000101132, Gm37042, Gm5960, Gm28116, Gm3454, Top1mt, Mafa, Zc3h3, Zfp707, ENSMUSG00000116120, Smpd5, Cyc1, Sharpin, Maf1, Vps28, Tonsl, Arhgap39, Zfp251, Zfp647, Mb, Gm36245,
Apol9b, Foxred2, Gm26329, Gm36738, ENSMUSG00000097085, Sh3bp1, Gm49510, H1f0, Gm49544, Pick1, Gm49486, Dmc1, Nptxr, ENSMUSG00000116125, Mgat3, Rps19bp1, Gm49406, Xrcc6, Desi1, Poldip3, Rnu12, ENSMUSG00000116416, Arfgap3, Pacsin2, Mir6392,
Prr5, Phf21b, Siral2, Atxn10, Cdpf1, Pkdrej, ENSMUSG00000089680, Gm49470, Tafa5, Brd1, Zbed4, ENSMUSG00000093394, Mlc1, Selenoo, Hdac10, Sco2, Rabl2, Kif21a, ENSMUSG00000109770, Yaf2, Zcrb1, Pphln1, Prickle1, Slc38a2, Pced1b,
Slc48a1, Vdr, Col2a1, H1f7, Kansl2, Prkag1, Kmt2d, Gm49442, Gm49449, C1ql4, Fmnl3, Racgap1, Lima1, Gm49494, 1110013H19Rik, Tmdd1, Smim41, Gm49499, Gm35853, Krt84, Krt76, Tns2, Igfbp6, Pcbp2, Hnrnpa1,
Zfp385a, Pde1b, Ppp1r1a, Zfp263, Tfap4, Glis2, Nmral1, Mgrn1, Septin12, Litaf, Snn, Gspt1, Mir1945, Snx29, ENSMUSG00000116213, Pkp2, Ppm1f, Gm49595, Mapk1, Snap29, Pi4ka, Med15, Scarf2, Ess2, Slc25a1,
Tango2, 2510002D24Rik, Gm28539, ENSMUSG00000088049, Vwa5b2, Gm49748, Alg3, Eef1akmt4, Eef1ece2, Ece2, Fam131a, Gm49750, Mir7680, Ehhadh, Igf2bp2, Gm15651, Snord2, St6gal1, Gm49514, Gm49518, Mb21d2, Plaat1, Gm49636, Hes1, ENSMUSG00000101888,
Lrrc15, Gm49736, ENSMUSG00000116793, Gm536, Dynlt2b, Pcyt1a, Lmln, Snx4, Umps, Gm15829, Kalrn, Ccdc14, Hcls1, Tmem39a, Ccdc80, ENSMUSG00000062284, Phldb2, Ccdc54, Mir5118, Rpl24, Gm28037, Zbtb11, ENSMUSG00000102101, Cmss1, Crybg3,
Chmp2b, Vgll3, Rbm11, Jam2, Usp16, ENSMUSG00000055972, Gm49614, ENSMUSG00000116782, A930006K02Rik, Gm49626, Gm49625, Atp5po, ENSMUSG00000087190, Mrps6, Slc5a3, Gm49711, Rcan1, Setd4, Cbr1, Cbr3, Sim2, Hlcs, ENSMUSG00000117289, Hmgn1, C2cd2
